Organism: Homo sapiens
Source: miEAA, NPInter mature

microRNAs (19):
hsa-miR-1306-3p hsa-miR-132-3p hsa-miR-136-3p hsa-miR-149-3p hsa-miR-186-3p hsa-miR-212-5p hsa-miR-219a-5p hsa-miR-29a-5p hsa-miR-29b-2-5p hsa-miR-3064-3p hsa-miR-3184-3p hsa-miR-328-3p hsa-miR-33a-3p hsa-miR-33b-3p hsa-miR-375-3p hsa-miR-4458 hsa-miR-4500 hsa-miR-502-5p hsa-miR-6835-3p

microRNA set: GOLGA2B
